Term: lung endothelium
Species: Homo sapiens
Database: TISSUES (Jensen lab), knowledge channel; confidence from 1 to 5
Identifier: BTO:0004128
Parent terms: is a endothelium; is a lung epithelium
Aspect: BrendaTissueOBO

Genes annotated directly (2):
- ATG9A (autophagy related 9A): confidence 4, UniProtKB-RC
- WWC2 (WW and C2 domain containing 2): confidence 4, UniProtKB-RC
